Organism: Homo sapiens
Source: Harmonizome dataset Pathway Commons Protein-Protein Interactions
Set type: interacting protein
Association: protein-protein associations from low-throughput or high-throughput protein-protein interaction data
Measurement: association by data aggregation

Genes (876):
AAAS, AAK1, AAMP, AAR2, ACACA, ACADM, ACAT1, ACOX1, ACTA2, ACTB, ACTBL2, ACTN1, AGL, AGO1, AGO2, AGO3, AHCY, AHNAK, AHSA1, AIFM1, ALB, ALDH1B1, ALDH2, ALDH3A2, ALDH9A1,
ALDOC, ALYREF, AMPD1, ANK2, ANKFY1, ANXA1, ANXA2, ANXA4, ANXA7, APOBEC3B, AQR, ARF1, ARG1, ATG16L1, ATG3, ATG4A, ATG4B, ATG7, ATP1A1, ATP1A2, ATP5F1A, ATP5F1B, ATP5F1C, ATP5MG, ATP5PO,
ATP6V1G2, AZGP1, BAG4, BCAS2, BCKDHA, BCL2L2-PABPN1, BEND5, BRIX1, BUB3, C18orf32, C1QBP, C8orf33, C9orf78, CAD, CALML5, CALR, CAND1, CANX, CAPZB, CARM1, CAT, CBR3, CBS, CCDC12, CCDC97,
CCT2, CCT3, CCT4, CCT5, CCT6A, CCT7, CCT8, CD2BP2, CDC5L, CDK4, CDSN, CEP126, CFL1, CHD4, CHERP, CHTOP, CIRBP, CIZ1, CKAP4, CKB, CLIC1, CLINT1, CLNS1A, CLTC, CLTCL1,
CNN3, COA6, COPB1, COPS5, COPS6, COXFA4, CPSF1, CPSF6, CRKL, CRMP1, CRNKL1, CRTAP, CSNK2A1, CSNK2A2, CSTA, CSTB, CTPS1, CTSA, CTSD, CUL1, CUL3, CUL4B, CUL5, CWC15, CYP2C8,
CYP4Z2P, DAP3, DARS1, DAZAP1, DCD, DCUN1D1, DDB1, DDIT4L, DDOST, DDX1, DDX17, DDX20, DDX21, DDX23, DDX24, DDX27, DDX3X, DDX42, DDX46, DDX5, DENND3, DGAT2L7P, DHX15, DHX30, DHX35,
DHX36, DHX38, DHX57, DHX8, DHX9, DKC1, DLAT, DLD, DLST, DNAAF4, DNAJA1, DNAJB1, DNAJC10, DNAJC7, DNAJC8, DNMT1, DOCK7, DOK1, DOK7, DPF2, DSC2, DSG1, DSG4, DSP, DUT,
DYNC1H1, DYNC1LI1, EAPP, EBNA1BP2, ECD, ECH1, EEF1A1, EEF1A2, EEF1B2, EEF1G, EEF2, EFTUD2, EIF2AK2, EIF4A1, EIF5A, EIF5A2, EIF6, ELAVL1, ENO1, ENO2, EPDR1, EPPK1, EPRS1, ERG28, ERH,
EWSR1, EXOSC1, EXOSC10, EXOSC2, EXOSC3, EXOSC4, EXOSC9, EZR, F7, F8, FAM91A1, FASN, FAU, FBL, FLCN, FLG2, FLNA, FLNB, FLNC, FNIP1, FOXK1, FOXK2, FTO, FTSJ3, FUBP1,
FUS, FYCO1, G3BP1, G3BP2, GABARAP, GABARAPL1, GABARAPL2, GAPDH, GAR1, GARS1, GART, GDF9, GEMIN2, GEMIN4, GEMIN5, GEMIN6, GEMIN7, GEMIN8, GFAP, GLA, GM2A, GMDS, GMPPA, GMPS, GNL3,
GPATCH11, GPC4, GPC6, GPI, GRB2, GRSF1, GRWD1, GSN, GSTP1, GTF2I, GTF3C3, GTPBP4, GUCY2F, GYG1, GYS1, H1-0, H1-10, H1-2, H2AC4, H2AZ2, H2BC13, H2BC21, H4C6, HACD3, HADHA,
HADHB, HAT1, HLA-B, HNRNPA0, HNRNPA1, HNRNPA2B1, HNRNPA3, HNRNPAB, HNRNPC, HNRNPCL1, HNRNPD, HNRNPDL, HNRNPF, HNRNPH1, HNRNPH2, HNRNPH3, HNRNPK, HNRNPL, HNRNPM, HNRNPR, HNRNPU, HNRNPUL1, HNRNPUL2, HP1BP3, HPRT1,
HSD17B10, HSD17B4, HSDL2, HSP90AA1, HSP90AA2P, HSP90AB1, HSP90AB2P, HSP90B1, HSPA1B, HSPA1L, HSPA4, HSPA4L, HSPA5, HSPA6, HSPA7, HSPA8, HSPA9, HSPB1, HSPD1, HSPE1, HSPH1, HTATSF1, HYOU1, IARS1, IGF2BP1,
IGF2BP2, IGF2BP3, IGHG2, IGHM, IGKV1-5, IL7R, ILF2, ILF3, IMPDH2, IPO5, IQCB1, IQGAP2, IQSEC1, IRGQ, IRS4, ISY1, JUP, KARS1, KBTBD6, KCNH2, KEAP1, KHDRBS1, KHSRP, KLHL12, KPNA2,
KRT1, KRT10, KRT13, KRT14, KRT16, KRT17, KRT2, KRT24, KRT27, KRT3, KRT31, KRT33B, KRT35, KRT4, KRT5, KRT6A, KRT6B, KRT6C, KRT71, KRT75, KRT76, KRT77, KRT78, KRT80, KRT82,
KRT85, KRT9, KYAT3, LANCL1, LARP1, LDHA, LETM2, LGALS3BP, LGALS7B, LGMN, LIN28A, LIN28B, LIN7A, LLGL1, LMNA, LRRC15, LRRC47, LSM11, LSM2, LSM3, LSM4, LTV1, LUC7L2, LYAR, MAP1A,
MAP1B, MAP1LC3A, MAP1S, MAP4, MAP7D1, MARS1, MAT2A, MATR3, MCCC2, MCM3, MCM5, MDH2, MEPCE, MIF, MOV10, MPP2, MRPS11, MRPS14, MRPS22, MSH6, MTAP, MTHFD1, MTHFD1L, MTPN, MTREX,
MYBBP1A, MYCBP2, MYH9, MYL6, MYO1B, NAA38, NACA, NAP1L1, NAP1L4, NBR1, NCBP1, NCDN, NCOA5, NCOA7, NEDD4, NEK1, NEK9, NFKB1, NIF3L1, NIP7, NIPSNAP1, NIPSNAP2, NKRF, NME1, NOC3L,
NOM1, NONO, NOP2, NOP56, NPM1, NRG1, NSMAF, NUCLEOLIN, NUDT1, NUDT16L1, NUDT21, NUP107, NUP133, NUP153, NUP155, NUP160, NUP188, NUP205, NUP210, NUP214, NUP35, NUP37, NUP42, NUP43, NUP50,
NUP54, NUP58, NUP62, NUP85, NUP88, NUP93, NUP98, NXF1, OAT, P3H1, P4HB, PABPC1, PABPC4, PABPN1, PACS1, PAICS, PAIP2, PAXBP1, PCBD1, PCBP1, PCBP2, PCMT1, PCNA, PDCD6, PDCD6IP,
PDCD7, PDHB, PDIA3, PDIA6, PDXK, PEBP1, PEF1, PFN1, PFN2, PGAM2, PGK1, PHB1, PHB2, PHF5A, PHGDH, PIP, PKM, PKP1, PLEC, PLOD1, PLOD3, PLRG1, PLS3, POF1B, POFUT2,
POLR1A, POLR2A, POLR2E, POM121, PPA1, PPIA, PPIE, PPIH, PPIL1, PPP1CC, PPP2CA, PPP2R1A, PPP2R2B, PPP3CB, PRDX1, PRDX2, PRDX3, PRDX4, PRDX6, PRH2, PRKAA1, PRKAG1, PRKAR2A, PRKCI, PRKCZ,
PRKDC, PRMT1, PRMT5, PRPF19, PRPF31, PRPF38B, PRPF39, PRPF6, PRPF8, PRPH, PRRC2C, PSMA6, PSMB1, PSMB2, PSMB5, PSMC3, PSMC4, PSME3, PSPC1, PTBP1, PUF60, PURA, PWP1, PYGL, QPCT,
RAB11FIP5, RAB15, RAB1A, RAB33B, RAB39A, RAB3GAP2, RAB7A, RAE1, RANBP2, RANBP6, RASSF1, RASSF5, RBBP4, RBBP6, RBM12B, RBM14, RBM15, RBM15B, RBM17, RBM22, RBM28, RBM3, RBM34, RBM39, RBM4B,
RBMX, RBMXL2, RCBTB1, RCC2, RCN2, RDX, RFC1, RFC2, RFC4, RFC5, RNMT, RNPS1, RO60, RPF2, RPL10, RPL10A, RPL10L, RPL11, RPL12, RPL13, RPL13A, RPL14, RPL15, RPL18, RPL18A,
RPL19, RPL21, RPL22, RPL23, RPL23A, RPL24, RPL26L1, RPL27, RPL28, RPL3, RPL30, RPL31, RPL34, RPL35A, RPL36, RPL37A, RPL38, RPL4, RPL5, RPL6, RPL7, RPL7A, RPL7L1, RPL8, RPLP0,
RPLP1, RPLP2, RPN1, RPS10, RPS11, RPS13, RPS14, RPS15A, RPS16, RPS17, RPS18, RPS19, RPS2, RPS20, RPS23, RPS24, RPS25, RPS3, RPS4X, RPS5, RPS6, RPS7, RPS8, RPS9, RPTN,
RRP1, RRS1, RSL1D1, RSRC1, RTCB, RTRAF, RUVBL1, RUVBL2, S100A11, S100A16, S100A8, S100A9, SAFB, SAFB2, SAMHD1, SART1, SDHA, SDHB, SEC23A, SEC23B, SEC24A, SEC24B, SEC24C, SEC61A1, SEH1L,
SERBP1, SERPINB13, SERPINB2, SERPINB3, SERPINB4, SERPINH1, SET, SF3A1, SF3A2, SF3A3, SF3B1, SF3B2, SF3B3, SF3B4, SF3B5, SFN, SFPQ, SKIC8, SLC25A13, SLC25A3, SLC25A5, SLC25A6, SLK, SMARCA4, SMARCB1,
SMARCC1, SMARCC2, SMC1A, SMN2, SMNDC1, SNRNP200, SNRNP25, SNRNP27, SNRNP35, SNRNP40, SNRNP70, SNRPA, SNRPA1, SNRPB, SNRPB2, SNRPC, SNRPD1, SNRPD2, SNRPD3, SNRPE, SNRPF, SNRPN, SNU13, SNW1, SPTAN1,
SPTBN1, SQSTM1, SRP14, SRP9, SRPX, SRRM2, SRRT, SRSF1, SRSF10, SRSF11, SRSF2, SRSF3, SRSF4, SRSF5, SRSF7, SRSF9, SSB, SSBP1, SSR4, STBD1, STIP1, STK3, STK4, STRAP, STRBP,
SUMO2, SUPT16H, SYF2, SYNCRIP, TACC1, TAF15, TAGLN2, TARDBP, TBC1D15, TBC1D2B, TCP1, TECR, TEFM, TENM3, TEX10, TF, TFG, TFIP11, TGM1, TGM3, TGS1, THOC6, THRAP3, TIA1, TIAL1,
TIMM50, TLE1, TMC1, TMED10, TMEM160, TNRC6B, TOP1, TPI1, TPR, TRA2A, TRAP1, TRIM21, TRIM28, TRIM41, TRIM45, TSLIG3A, TSR1, TSR2, TSSC4, TTBK2, TTC27, TTC33, TUBA1C, TUBA3C, TUBA4A,
TUBB, TUBB1, TUBB2A, TUBB4B, TUFM, TUT4, TXN, U2AF1, U2AF2, U2SURP, UBA5, UBA52, UBC, UBE2L3, UNC80, USP39, VCL, VDAC2, VIM, VSIG8, VTN, WBP2, WDFY3, WDR11, WDR45B,
WDR5, WDR62, WDR77, XAB2, XRCC5, XRCC6, XRN2, YAE1, YBX1, YBX3, YLPM1, YTHDC2, YTHDF2, YWHAB, YWHAE, YWHAQ, YWHAZ, ZC3H4, ZC3HAV1L, ZCCHC8, ZNF326, ZNF346, ZNF510, ZNF638, ZNHIT2,
ZRSR2

Set: SNRPG
small nuclear ribonucleoprotein polypeptide G.  (NCBI Entrez Gene Database, 6637)
Link: http://www.ncbi.nlm.nih.gov/gene/6637
